Organism: Rattus norvegicus
Source: miRDB v6.0
Method: targets predicted by MirTarget, scored from 50 to 100; a score above 80 is most likely real

Predicted targets, score 80 to 90 (89):
- Abcc5 (ATP binding cassette subfamily C member 5)
- Abhd17b (abhydrolase domain containing 17B, depalmitoylase)
- Abhd18 (abhydrolase domain containing 18)
- Afap1 (actin filament associated protein 1)
- Amigo2 (adhesion molecule with Ig like domain 2)
- Ankrd17 (ankyrin repeat domain 17)
- Aox4 (aldehyde oxidase 4)
- Ap3s1 (adaptor related protein complex 3 subunit sigma 1)
- Aqp3 (aquaporin 3 (Gill blood group))
- Atp1b1 (ATPase Na+/K+ transporting subunit beta 1)
- Bcl2l11 (Bcl2-like 11)
- Brd8 (bromodomain containing 8)
- Brpf1 (bromodomain and PHD finger containing, 1)
- Cacnb2 (calcium voltage-gated channel auxiliary subunit beta 2)
- Castor2 (cytosolic arginine sensor for mTORC1 subunit 2)
- Ccdc126 (coiled-coil domain containing 126)
- Cdh11 (cadherin 11)
- Cebpa (CCAAT/enhancer binding protein alpha)
- Cers2 (ceramide synthase 2)
- Csrnp1 (cysteine and serine rich nuclear protein 1)
- Dag1 (dystroglycan 1)
- Dgki (diacylglycerol kinase, iota)
- Eed (embryonic ectoderm development)
- Ehmt1 (euchromatic histone lysine methyltransferase 1)
- Ermp1 (endoplasmic reticulum metallopeptidase 1)
- Etnk1 (ethanolamine kinase 1)
- Evi5 (ecotropic viral integration site 5)
- Fam3c (FAM3 metabolism regulating signaling molecule C)
- Fbxo30 (F-box protein 30)
- Gk (glycerol kinase)
- Gpr85 (G protein-coupled receptor 85)
- Has1 (hyaluronan synthase 1)
- Ift22 (intraflagellar transport 22)
- Il17rb (interleukin 17 receptor B)
- Ing3 (inhibitor of growth family, member 3)
- Kif2a (kinesin family member 2A)
- Lrrc39 (leucine rich repeat containing 39)
- Lrrn1 (leucine rich repeat neuronal 1)
- Mapk6 (mitogen-activated protein kinase 6)
- Mfsd6 (major facilitator superfamily domain containing 6)
- Morc3 (MORC family CW-type zinc finger 3)
- Morn4 (MORN repeat containing 4)
- Msx1 (msh homeobox 1)
- Mybl1 (MYB proto-oncogene like 1)
- Nabp1 (nucleic acid binding protein 1)
- Naca (nascent polypeptide associated complex subunit alpha)
- Nek1 (NIMA-related kinase 1)
- Nfe2l2 (NFE2 like bZIP transcription factor 2)
- Nlk (nemo like kinase)
- Pbx3 (PBX homeobox 3)
- Pcmtd2 (protein-L-isoaspartate (D-aspartate) O-methyltransferase domain containing 2)
- Pds5b (PDS5 cohesin associated factor B)
- Phf3 (PHD finger protein 3)
- Phtf2 (putative homeodomain transcription factor 2)
- Piezo1 (piezo-type mechanosensitive ion channel component 1)
- Pip5k1c (phosphatidylinositol-4-phosphate 5-kinase type 1 gamma)
- Ppfia4 (PPFI scaffold protein A4)
- Ppp2r5e (protein phosphatase 2 regulatory subunit B', epsilon)
- Ppp4r3b (protein phosphatase 4, regulatory subunit 3B)
- Prkd3 (protein kinase D3)
- Prpf4b (pre-mRNA processing factor 4B)
- Ptprj (protein tyrosine phosphatase, receptor type, J)
- Rab11fip4 (RAB11 family interacting protein 4)
- Rin2 (Ras and Rab interactor 2)
- Rnf111 (ring finger protein 111)
- Sh2b3 (SH2B adaptor protein 3)
- Sigmar1 (sigma non-opioid intracellular receptor 1)
- Sinhcaf (SIN3-HDAC complex associated factor)
- Slc25a1 (solute carrier family 25 member 1)
- Slc39a10 (solute carrier family 39 member 10)
- Smarcd1 (SWI/SNF related BAF chromatin remodeling complex subunit D1)
- Socs5 (suppressor of cytokine signaling 5)
- Stard13 (StAR-related lipid transfer domain containing 13)
- Stim2 (stromal interaction molecule 2)
- Sult1d1 (sulfotransferase family 1D, member 1)
- Tfpi2 (tissue factor pathway inhibitor 2)
- Tmem65 (transmembrane protein 65)
- Tp63 (tumor protein p63)
- Trappc8 (trafficking protein particle complex subunit 8)
- Tspan12 (tetraspanin 12)
- Txnrd1 (thioredoxin reductase 1)
- Ubr7 (ubiquitin protein ligase E3 component n-recognin 7)
- Unc79 (unc-79 subunit of NALCN channel complex)
- Usp47 (ubiquitin specific peptidase 47)
- Vegfa (vascular endothelial growth factor A)
- Wdfy3 (WD repeat and FYVE domain containing 3)
- Wnk1 (WNK lysine deficient protein kinase 1)
- Wsb1 (WD repeat and SOCS box-containing 1)
- Zfhx4 (zinc finger homeobox 4)

Predicted targets, score 90 to 100 (75):
Abhd17c, Adamtsl3, Afdn, Ajap1, Atxn1, Bicd2, Bicra, Ca13, Cav3, Cdk8, Cdyl, Cttnbp2, Cxcl10, Dipk2a, Dr1, Dstyk, Efr3a, Eif5a2, Emp1, Emp2, Eny2, Ezh2, Fbxl3, Flrt3, Fzd4,
Fzd6, Gclc, Gja1, Htra3, Kdm3a, Klf3, Map3k4, Mbnl3, Mob4, Mpzl2, Mtmr2, Mycn, Nacc2, Ndfip1, Nipa2, Nr1d2, Papolg, Pex7, Phlda1, Ppfia1, Rab1a, Rap2c, Rev3l, Robo2, Rock2,
Sacm1l, Six4, Slc12a2, Slc30a4, Slc71a2, Smarca1, Smarca4, Ssu72, Stag2, Stc1, Sult4a1, Tgfbr1, Tnpo1, Tnrc18, Tnrc6b, Tshz3, Ube2a, Ube2d1, Usp40, Vldlr, Zeb1, Zfand3, Zfp36l2, Zfp532, Zfp746

Transcript models since retired from RefSeq, score 80 or more (1):
NM_001106635

microRNA: rno-miR-101b-3p
